Organism: Homo sapiens
Source: Harmonizome dataset GAD Gene-Disease Associations
Set type: disease
Association: gene-disease associations curated from genetic association studies
Measurement: genetic association by data aggregation from genome-wide association and other genetic association studies

Genes (7):
- IL1B (interleukin 1 beta)
- TNFRSF1B (TNF receptor superfamily member 1B)
- HLA-DRB1 (major histocompatibility complex, class II, DR beta 1)
- TNFRSF1A (TNF receptor superfamily member 1A)
- PADI4 (peptidyl arginine deiminase 4)
- TNF (tumor necrosis factor)
- PTPN22 (protein tyrosine phosphatase non-receptor type 22)

Gene set: rheumatic diseases; rheumatism
disease cluster belonging to disease group immune (Genetic Association Database)
